Set: ChIP_REST_21632747
Species: Homo sapiens
Database: Harmonizome dataset ESCAPE Omics Signatures of Genes and Proteins for Stem Cells
Study: PMID:21632747
Set type: PubMedID
Association: gene-PubMedID associations by PubMedID of publication reporting gene signature
Measurement: association by data aggregation

Genes (1750):
COPZ2, ZIC4, NFASC, API5, LRRC24, CD300LD, SMIM17, CELF5, CAPN13, PPP2R5C, PPP1R26, EVC, KLC1, VPS37B, SLC7A14, WDR1, CHKA, ZSWIM5, CYP4F12, NSMCE3, SLC5A5, PRM1, SMIM14, HNRNPH1, SYT9,
AMN1, PRKAR2A, IL31RA, TOX3, REV1, NALF2, GPR6, HCN3, ID4, FSTL5, CCDC27, BTNL2, ANO4, SST, PDCD6IP, OTULIN, SLC1A2, MATCAP1, UNC5A, CTNNA2, AJAP1, ARMC5, PFN3, DAPK1, NR2E1,
SCNN1G, ENGASE, ARAP3, SLC26A5, DDX20, SEZ6, METTL21C, NPTXR, GAD2, SLC26A3, JADE2, CCNC, GALR1, ZNF784, HRH2, DNMBP, SPC24, IL17RA, GUCY2D, SLC7A10, SGCZ, APRT, OGDHL, IRS1, NTRK3,
RBPMS2, KDM7A, SLC31A2, TBCD, TMEM120A, SCN8A, CSNK1E, CELA2A, EFCAB6, PRDM12, WWTR1, CTNND2, NOA1, CDK5R1, RIMBP2, USE1, TPSG1, DPYSL4, PRORP, TPRA1, LHX3, SPATA2, CD2, QPCTL, CADM2,
CIITA, LRRC23, CA3, TRIM26, ABCC12, NADK, PDYN, TWIST2, B4GALNT2, KNOP1, SMIM5, PHACTR3, MIR7-2, KIF26B, PPM1D, ASXL1, CNTN2, OR1D2, KCND3, OR8D2, GXYLT1, USP47, ACBD6, TRAF1, BDNF,
RIC3, MIR9-3, NRXN3, HES3, QPRT, NRG1, CYP1A2, ARHGEF38, ANKRD42, RASGEF1C, YJU2B, ELOVL2, SHANK2, ATP2B2, ASIC2, POLE4, SYT6, NEFH, SECISBP2L, GNPTG, CD163L1, LRCH2, ABCC8, RASL10B, CACNA1A,
ESYT1, TMEM260, PCBD1, CLSTN1, KCNIP2, ONECUT2, USP7, RASGEF1A, OLFM3, ZNF704, NRXN2, LARS2, RXRA, LIN54, TRIM17, MMP24, MAPKAP1, SAXO2, HPD, MIR138-1, NTN1, MAP1B, NPAS1, COL9A2, S1PR1,
PAQR4, NEFM, POU4F2, NOX4, TMEM220, SNHG11, ITPRID1, STAC, SNX29, MSMB, DYNLL2, TPP1, SLC35F4, ELFN2, SCG3, CPNE4, ADAMTS20, NOCT, CAMK2A, EMX1, TBC1D21, TBXAS1, ARHGAP22, PCSK1, SLIT1,
TENT4A, KCNAB2, GAS2L2, NEUROG3, CRELD2, TCL1A, GPR158, NSG1, FOXO6, GBX1, PPME1, OLFML2A, HOPX, SMARCD1, ZNF565, ANGPT4, ARL6IP4, NMS, ZRANB2, TTC39B, IGSF10, LOC101928991, MIR1249, UBE2D1, POU3F1,
SORCS1, SGO2, C1QA, HOMER2, FREY1, NOS1, GP5, IFT27, RAMP2, PDZK1IP1, BCAN, KCNH6, PLCXD3, HSPA9, TENT5C, TGM4, TSPAN11, LRRC4B, LPIN1, COL16A1, CDH22, PSMG4, GCLC, SIX6, DYRK1A,
RIOK2, ZSWIM4, ACSL6, CALCB, RNF167, SARDH, SHISAL1, RHOC, CABP1, TRPC3, B3GNT2, ITGB3BP, RPL17, NCAN, KRT77, NPPA, EXTL1, SOX1, TNC, TRARG1, BSX, MYT1L, SLC6A18, MIR874, PRR5L,
ZNF865, SYT2, KCNS2, PLOD3, PRDM2, KCTD15, GHSR, TLR9, CDC42EP5, NCOA3, ANGPTL7, AGAP3, RPIA, OR9K2, GPR149, RAB11FIP4, RAPH1, ATF3, MELK, GPS2, ASNS, EGR4, TRPC7, C1QL2, GLRA1,
SCN10A, CIROZ, ACVR2A, LGR5, SRRM3, UBE2E1, ERCC6, SLK, ID3, IL20RA, WASF1, KCNK12, SLC8A2, NME7, TM9SF3, MAPKAPK5, AP2M1, CHST8, CD1D, SHOX2, LRRTM3, PLA2G6, LYPD5, LOXL4, EFCAB14,
KCNT1, CYP11A1, MIMS2, STMN3, RPS6KA2, SORBS1, TRMT61A, BEND3, CCNB2, ZNF2, HNRNPD, SYP, DRD2, CCL2, CLVS1, CYC1, BARHL1, CIMAP2, TMEM106A, SERGEF, MYO3B, SIGLEC15, SCAMP5, GSG1L, MOBP,
FADS6, OTOP3, SYT4, MOB3C, P4HTM, MKRN2, RDH13, DRC5, NRCAM, RTN4R, KHDRBS3, RGS7, BEGAIN, FXN, STK38, MPIG6B, MEI1, SEMA6A, H6PD, NABP2, ABHD4, KMT5B, TMEM132C, ENOX1, CEP70,
NELL2, PGR, GNG2, GATA2, SYBU, ZCCHC14, SORCS3, BSN, ITPR2, POMC, FADS1, MAJIN, MKNK1, PDZD7, KRT14, XKR4, CARS1, GDAP1, ATP1A3, PLRG1, CDK8, ST8SIA5, MC3R, TEX101, UBE2V1,
ERG, DRD5, TSPAN33, RNF7, CHRD, UNC13A, CBS, GSDME, IGDCC4, NIBAN2, SLC1A1, RPS6KA1, CTNNBL1, NEFL, MIR298, PAF1, HCN2, FA2H, PSMD7, HID1, AAGAB, PCDH8, CRMP1, ZNF689, PROM2,
ATP6V1B2, CAMTA1, ZDHHC22, MYCN, ASPG, TRIM62, KRAS, WDR89, LRRC15, RPP25L, IFNL2, ALKBH4, PAX8, GPR12, CPT1B, FLRT1, SF3A3, CELF3, ELFN1, CDKN1C, SCN2A, NAPB, RBFA, CENATAC, ST6GALNAC5,
SKOR2, RIMS2, AGTPBP1, GUCY1B2, TBC1D22A, CDK5R2, BEX2, PIAS3, LRIT2, KCNIP1, BRD1, AMPD3, GPR153, PRLR, LGALS3, BRINP1, TMEM154, VIP, CACNG3, WNT2B, PLCH2, ZNF507, PAPLN, IQSEC3, CLEC6A,
NEDD4L, KMT2A, SLC29A1, POU2F2, TRANK1, CYP46A1, SLCO5A1, SFXN4, WFS1, UVSSA, DR1, CMTR2, POLR2I, AMY2B, HLCS, MEX3B, OSBP2, CCNL1, NEUROD1, MIRLET7B, STXBP1, NEUROD2, NPDC1, ZC3H13, VGF,
TMEM229A, FMN2, IFNAR2, PHF21B, LZTS2, CELF4, NHEJ1, FAM219A, PRMT8, IPMK, MYO18B, PCDH17, GRIK2, NME1, LSM5, SPACA3, CORO2A, IRAK2, SDSL, TBKBP1, GPR19, NRG2, KCNH4, CTXN2, SGCB,
RFXAP, TUBB3, KCNJ6, ABAT, AAMP, UNC79, LRRC4, GPRIN1, HACE1, ASB18, FBXL5, FGF18, ZMYND8, STMN2, TMEM43, CFAP298, LEMD1, GABRG2, PRRC2C, RAB3D, ZNF454, RHBDL3, SLC9A9, PSMB1, SCRT2,
GRIA2, CPNE9, NXPH2, FNBP1L, SLC5A11, GRM2, ABCD2, NKX2-5, GABRA2, GLI3, GRID1, RMDN3, HKDC1, CNGA3, AP3B2, SERPINA10, TRIM31, PIWIL1, RPL38, ADGRB1, DOT1L, SLC12A7, MAP3K9, CRH, VWC2L,
CCER2, KCNH7, KCNK5, GRAMD1A, SARM1, CSF3R, ERO1B, CD300A, TMEM229B, KIF5C, SLF2, MED11, PRPH2, ARL5A, CA8, GRIN2C, CXXC5, RGR, CYP51A1, DNER, L1TD1, IL17RD, ASGR1, CARTPT, CCDC158,
AFF1, FXYD6, NEK4, SEPSECS, MIR744, CBFA2T3, MEDAG, IFI16, GRIPAP1, CLBA1, IFI30, SLC25A21, TCEA3, AKT3, DHRS3, KIAA0319L, FAM163B, SLC2A9, PTPN1, DBNDD2, NEUROD4, NXPH4, SYNDIG1L, NOS2, H1-4,
HNF4A, TRAPPC8, MIR139, MGAT3, RORA, POMGNT2, HTR3A, CNTNAP5, ANGPTL3, SNX1, PPM1H, CLIP2, PPP2R2C, IRF2BP2, AHDC1, SPATA24, OR1E2, KATNA1, SLC29A4, PPP2R2B, LGALSL, PCDHA2, SUCLG1, AQP11, GPR26,
FABP6, C11orf87, STX1A, INSM2, SLC32A1, MTERF2, QRFPR, GFI1B, SFN, NPTX2, UBTD2, LHX2, PRUNE2, DYTN, KY, ARHGEF16, RELL2, EPHA4, RFNG, CACNG5, SNTG2, TCF20, CARMIL2, CHDH, MAFA,
PLCD4, CALB1, FBXO41, ADCYAP1, STK17B, ERC2, COL28A1, STX17, F5, DNMT3A, POU4F3, MIR30D, VAT1L, ANKRD13B, SLC25A35, ANKHD1, PTPN20, PHETA1, EIF3M, RABEP2, ZDHHC7, CAMKMT, CACNA2D4, HTR6, HCN4,
KCNK9, REG3A, CHCHD3, SYK, LCE1B, UBE2T, CHAT, GABRB3, LIN28A, GPIHBP1, TPCN1, SLC12A5, TJP1, STAMBP, GLRA4, RELN, CTDSPL, CYP2S1, TMEM200A, TRPV1, CACNG2, MIR346, MIR29A, NLRC5, KCNJ5,
DCX, E2F7, PDE6C, VSTM2L, GLT1D1, CDH4, CXCL11, ADGRA1, UMODL1, LPAR1, CATSPERG, TRIM33, RBP7, EPHB1, NAIP, SCN5A, PEBP1, NEXMIF, LRTM2, GTPBP8, GPATCH1, TNFRSF11A, SPSB1, PSD2, TMED9,
FRMD5, PHF2, CYB5R4, C18orf54, MAP9, KIZ, ZBBX, PSMB2, NANOG, SWT1, VWA5B1, DNAJC17, CELF6, CACNG4, MIR212, MIR199B, PCDH15, ADCYAP1R1, SHANK1, MIR592, KMT5C, TMEM132B, SAP30, PSD, MIR132,
MAST1, NGDN, TRIM67, SLC22A16, LMO1, MYLK2, LOXHD1, TMEM114, HLA-E, SLC35G2, RNF125, SEC14L1, SLC15A4, LRFN3, SYCP2, EFNB3, MYG1, INA, TMEM179, SLC13A3, SKA1, SH3RF3, OR1B1, COL6A6, SYN1,
N4BP1, YJU2, MYO1A, PRKAB1, GMEB2, DOCK2, WSCD2, SYT14, MYOD1, STXBP5L, RAB7A, GLRA3, HORMAD2, ZNF518A, SELENOK, PLCE1, LEMD2, CHRNA2, ZNF831, SHFL, ARHGAP25, MIR499A, MAPRE3, VRK3, EFNA5,
TACR1, FBXW11, PCSK2, MADD, SCARNA17, POU4F1, PRKCZ, LHX5, CTBP1, MFAP3, CPEB1, TMEM132E, MANBA, RAB7B, CDHR3, SUGP2, LAMP5, ATP6V0A1, SETD4, GABARAPL2, SPATS1, PAX7, SMPX, PRODH2, WASF2,
GNG4, SPRED3, PLA2G4B, HIP1R, AP1G2, TSN, LDB1, LGR6, ARHGEF11, SUDS3, TRIM9, GTSF1L, CALM2, LRRC38, TADA1, SULT4A1, ADCY4, ABCB4, SLC16A5, SIGLEC5, LHFPL5, MRPS33, KCNA4, SPNS2, XKR7,
SLC39A3, MRGPRE, FBXL16, ARL14EP, BEST2, MIR488, COL4A1, TRPM3, SRM, KRCC1, TMEM128, BIRC7, CBLN4, KRT10, SACK1D, NMNAT2, PITPNM3, PARP14, RPL11, TMEM41A, MDGA2, ASIC3, RBMXL2, ADAD2, ST18,
PTPRN, ST3GAL3, E2F2, NCOA1, CRADD, CHRM2, SOX4, NXPH3, DHRS7, DOK5, MRM1, TMEM121B, MYT1, SBF2, TFAP2D, PPM1E, SNAP25, SH3BP5L, CALN1, AMN, FOXE1, PGBD5, SRCIN1, GRPEL1, MIR129-2,
TNR, DOP1B, ENDOV, GOLGA7B, DNM1, PTCH1, TNNI3K, CYB5R5, CARMIL3, HLA-A, ATXN7L2, ANKRD34C, PPM1L, BLOC1S4, GRIN3B, C6orf47, FOXI2, KALRN, ERICH4, RPLP1, ALK, SLC2A8, MIR671, NPAS4, KLK15,
ARID1A, DEF6, TRERF1, OGDH, HTR1A, POC1B, AGO1, INSM1, IPO5, ELMO1, IQSEC1, CGGBP1, SLC22A12, SESN1, MEIS3, RNF114, TMEM145, IGSF21, HNRNPA3, SCG5, DSCAM, MED28, RYR1, PGPEP1L, OPALIN,
KRTAP10-7, CAMK2N2, YIPF5, OLIG3, TRAPPC9, SYT17, ANKRD6, DCSTAMP, STARD13, RFX4, MED27, SLC25A26, CYRIA, SPIC, TTC9B, PIK3R4, OR4D1, MGAT5B, AHI1, ASIC1, GYG1, RRM2B, GALNT9, TCF23, DPPA3,
SENP2, CREG2, SEC14L5, INSYN2A, GRIN1, DNAH9, TLL2, SCEL, GRID2IP, SPOCK1, NMNAT3, RERG, ARRDC4, TLCD4, EIF2AK3, DRD3, TIAL1, GJA10, ZNF579, COL8A1, PAX2, COL11A2, PCDHAC1, SPDEF, CAVIN2,
ARMC8, UNC80, PPP3CA, BMAL1, ACVR2B, TENT4B, PEX5L, HHATL, ANKRD17, TTLL1, EDN2, OR2Z1, MTERF4, DISP3, PUDP, SEC14L3, SWAP70, TBC1D30, ABCB6, TOMM40, ACTL6B, RTP3, BTBD19, XIRP2, RSF1,
PAPOLA, CHD6, ASPHD1, SCN3B, TAC4, UCN, SIRT7, SLC25A33, RMND5B, RESP18, NACAD, PAX4, YY1, LRRC61, WBP2NL, PLEKHF2, METTL21A, TMEM150C, IDH2, KCNC3, BCL3, SOX21, WDR17, LRRC9, CCL17,
MAT2B, DACT3, BID, ADCY3, CALM1, KCNN2, ELAVL3, CADPS, TEDC2, MROH7, ANKRD33B, RAPGEF1, LRP1, RBFOX3, SHISA7, HES1, GRM1, SMAD7, SLC26A9, PPP1R13L, FBLN2, GLDN, CHST1, NOVA2, CAMK2B,
HOXC4, TBX15, DPH2, TMEM121, ZNHIT3, COL18A1, OSBPL5, KCNH2, ARID1B, RTN2, NAV2, RHBDF1, PLPPR1, HAPSTR1, ZNF521, MIR9-1, LIN28B, YIF1A, ARC, FAM151A, WTAP, SMPD3, HLX, CNNM1, LETMD1,
BARHL2, TLCD3B, TMEM126A, CLIP3, B3GAT1, ANKLE2, CHGB, ZNF787, HS3ST3B1, TSSK2, LDLRAD3, TBX21, SELPLG, GCC1, HES2, RBM15B, CPNE5, CHRNA3, WNT3A, AADACL4, SH2B2, IGSF9B, MMS22L, KPNB1, GPATCH2L,
C16orf78, SYT7, FOSB, C17orf67, PTGER3, PAX5, FBXO31, TRAF3IP2, CHRNA7, C1QL3, HMGB4, ADAMTS4, RAD52, RAB11A, OMG, NSUN3, PCDH1, CYP4F8, BTAF1, HSBP1, JAKMIP1, SEMA3E, CAMK2N1, KLHDC8A, NWD1,
CPLX2, POU2F3, CAPN15, SAR1A, DIABLO, MIR598, GPR139, EFNA2, BPIFA3, THY1, UCK2, MANEAL, SSTR3, TPBGL, ZNF706, HRH3, FBXL18, PALM3, NTRK2, TCERG1L, LMO3, ZNF12, EIF3D, CTNNB1, ADRB1,
LDLRAD4, SERPINE3, KCNB1, TMOD4, ESYT3, FGG, GTF3A, DGKG, CASD1, CAMSAP3, KRT86, RPH3A, SLC1A7, MAMDC2, PABPC1, PRDM11, COL5A3, MED18, C2CD5, CCNA1, LRRC27, ZFPM1, C1D, EID3, NAV1,
ANK1, SHKBP1, EPHX3, NALF1, TENT5D, SEC22A, EID2, MYH3, RAB28, IRF4, ZSCAN29, CRHR2, SHC3, DYNC2I2, SCAP, PLA2G7, OTP, CUX2, PRIMA1, CYYR1, KLHL7, CPZ, LINGO1, TAFA2, MISP,
C1orf94, HCN1, ZNF3, TBC1D14, FZD4, OTUD7A, CUL9, FXYD4, CRYBA2, PADI6, NRSN1, ACTN2, VWA8, MDGA1, RAB3C, TSEN54, FOXN4, DISP2, SCGN, SEC16B, REST, MTFR2, RAP1GAP, TCF19, KIAA2013,
DCUN1D4, TEX36, DNM3, SCARB1, CCNQP1, NDUFB3, UNC45B, HMGN2, ACTRT2, CRIP2, FGFR4, CA4, TTLL11, TMEM86B, RAP1GAP2, COXFA4L3, DIRAS2, TMEFF1, INHBB, EPHA10, TBX20, CPLX3, CDC42SE2, MCHR1, PRDM13,
SACK1C, HAPLN2, CACNG1, PCBP3, WIPF1, IQCF5, CELSR3, HACD1, SERP2, COL22A1, ANKAR, DLGAP3, TOM1L1, SLC6A11, TMEM198, CCDC178, CD300E, SEZ6L, LRP3, DGLUCY, C6orf118, ZNF827, SLC6A17, PIM1, MAP4K5,
JPH3, CACNA2D2, PCDH9, RIMS4, SCG2, IGFALS, GTF3C4, TBX19, LY6H, GSTT1, MYH7, ZNF669, AGAP2, RPS10, MTCL1, CIMAP1C, NPPB, FGD2, CDKN2B, UBE2Q1, RUNDC3A, SPPL2C, EPC2, SLC28A3, QSOX2,
FNDC1, DPP6, CCDC70, SNRK, ANKK1, KLHL42, MIR708, MAPK11, TASP1, SPMIP5, GDAP1L1, NTSR2, CINP, CES5A, SNCB, ZRANB1, MCMBP, FCGR1A, MED10, DLGAP4, MAPK8IP1, C1orf174, IL12RB1, FAM193B, EXTL3,
ARID5A, MRAP2, DIRAS1, CIBAR2, CHD5, FAM161A, DYRK3, TOR1B, CEP131, SP2, REEP2, FIS1, LHX4, TSEN15, PTPRN2, EYA2, LRCOL1, PTHLH, YWHAH, CYP1B1, TMEM178B, SVOP, AMER3, OLFM1, SAYSD1,
OSBPL7, FAM114A2, HAGHL, WASF3, ADGRG3, BHLHE23, KDM4C, NSF, SATB1, PPARGC1B, SYT3, G3BP1, SLC33A2, PAXIP1, KYNU, CYCS, GLRA2, FAM170A, KCNG1, KCNQ3, NPM2, MYD88, GRB10, HERC1, ARFGAP2,
COQ5, TOR2A, ADRA2C, PCLO, PMAIP1, MARCO, FBLL1, WSCD1, RTBDN, SPATA19, PRKRA, DCAF8, SLC26A4, SMIM23, ZNF616, TMCC1, SWSAP1, CRTC1, PRND, CACNA1B, CRHR1, ATP6V1E2, EIPR1, RHBDD1, SIK2,
FRMD4A, SLITRK1, CEMIP, TMEM115, CHIC1, UBXN10, ELMOD1, PLPPR5, ABHD5, ARL4C, GPR107, PIGV, ASTN2, NWD2, KCNA3, TEPSIN, NYAP2, GNA15, ISX, TUSC2, CACNA1I, BRINP2, PHF12, PUS3, PNMA2,
PCDHB1, THOC5, CIDEA, IL10RB, DAO, KCNMB2, LOC728637, GPATCH3, LRPPRC, RXFP3, CNTNAP4, MAN2B2, ACSBG2, KCNH3, RPGRIP1, SLC24A2, DNAJB5, GPR3, ZFAND2A, SNTG1, ZNF746, SERTAD4, ADAM12, DRGX, HIVEP3,
RYBP, OTULINL, MDK, RIMS3, DLGAP2, TTI1, CAND1, SRRM4, ARMH4, LRRN2, PREX1, ERICH1, MON1B, NR2F1, TBC1D5, CACNA1E, HLF, NRXN1, CHRM4, AKAIN1, PRSS27, ZNF638, KICS2, TMEM74B, TRIM56,
TRMT9B, AFAP1L1, PDGFRL, CMKLR1, USP1, ZKSCAN2, GALNT10, FIG4, HTR5A, TTL, HS3ST2, JAG2, GRM5, MIR129-1, GNS, CDC42EP1, RAD18, KIF5A, TUBA1C, TOR3A, GABRD, ABCC10, NAA30, BICDL1, SIPA1L3,
NDUFA5, PNPLA3, PLAT, NLRP6, SBK1, MKRN1, RTP1, BACE2, MFNG, OTOA, LRFN2, MAN2A2, PISD, RTN4RL2, LETM2, MORC3, MN1, ACCSL, CNRIP1, TRIM11, NR4A1, GRM4, SYN2, GSX1, ZBTB18,
CPXM1, IGFBPL1, SHCBP1, CRTAC1, MAGEA4, BRSK2, NXPH1, MSL1, ATXN7L1, ADRB3, LRP11, BICRA, NFKB2, ABCC4, KCNC1, GABBR2, RAP2A, AGPAT5, ST8SIA3, CACNA2D3, NEK11, RPRML, MIR137, ZNF292, GOLM1,
TAF1B, SGSM1, CCDC182, OLFML3, SCRT1, CFAP65, KCNQ2, USP42, CASC3, MTCL3, NPTX1, SPDYA, CPE, NECTIN1, CHGA, LCLAT1, NCAM2, KLF7, SOD3, TDH, CPLX1, GJA1, BANF2, PPP2R5A, PTPRT,
HIRIP3, CCSAP, SKOR1, ROPN1L, ZNF91, MTSS2, ENHO, NETO1, NFKBID, SIK1, CYP26B1, ARPC1A, DPYSL5, RAB39A, ONECUT1, LHFPL4, CBLN3, LONP2, ANO8, CD82, ACAP3, MAPK8IP2, CABP7, GAD1, SPATA32,
ARK2C, PAH, SPIRE2, PHYHIPL, NSUN2, PPFIA3, GMCL1, ACTA1, DMRTB1, ANGPTL6, CEP68, ADAM5, GNAO1, GALNT13, HNF1A, PPP1R14C, ECE1, B3GNT6, ERICH3, GRIP2, ZFYVE1, TMEM253, SNAPC5, VIPR2, PTEN,
OPA3, CDH2, GPLD1, KATNB1, TAS1R3, ABCA13, CHRNB2, PAXBP1, CNNM4, MPPED1, NMRAL1, RAD51, IGLON5, PROC, TBCEL, TPPP, SORL1, PIGS, PDE2A, SLC17A6, GAN, RABAC1, KNCN, MKLN1, RGS20,
KAZALD1, PURA, SEMA4F, SNX33, HPCA, NAGPA, OR2S2, TMEM131, NSUN7, DNAJC6, ZXDC, TIGD3, FERD3L, CADM3, LPAR3, ZMIZ1, GOLGB1, IL4, QTRT1, PTF1A, WARS2, PSAPL1, L1CAM, TMPRSS13, ELAVL2,
PPP4R4, KIF26A, PKD1L2, FAM78B, TMEM63C, SPMIP6, OPCML, ELOA, TCF4, OPRM1, B4GALT6, BHLHA9, MTBP, SLC6A5, C8orf34, S1PR4, ZNF672, CD86, TMEM233, TPH2, GRIN3A, C2CD2, FOXB1, TMEM255B, ECEL1
